post-embryonic cardiac muscle cell growth involved in heart morphogenesis
Rattus norvegicus, Gene Ontology annotations

The growth of a cardiac muscle cell during the postembryonic period that contributes to the shaping of the heart.

Identifier: GO:0003247
Parent terms: is a growth involved in heart morphogenesis; is a developmental cell growth; part of cardiac muscle tissue growth involved in heart morphogenesis
Aspect: biological process
Evidence codes: IMP mutant phenotype

Genes annotated directly (1):
- Sirt6 (sirtuin 6): involved in, IMP PMID:22335191
